GO term: sex determination
Species: Drosophila melanogaster
Database: Gene Ontology annotations
Description: Any process that establishes and transmits the specification of sexual status of an individual organism.
Identifier: GO:0007530
Parent terms: is a developmental process involved in reproduction
Child terms with annotated genes: primary sex determination (21); germ-line sex determination (16); somatic sex determination (24); female sex determination (20); male sex determination (12)
Aspect: biological process
Evidence codes: IEA electronic annotation; IGI genetic interaction; IMP mutant phenotype; IPI physical interaction; NAS non-traceable author statement; TAS traceable author statement

Genes annotated directly (15):
- dgrn (degringolade): involved in, IMP PMID:21486924
- dsx (doublesex): involved in, TAS PMID:12484523; TAS PMID:15382141
- sisA (sisterless A): involved in, TAS PMID:11105896; IGI with Sxl PMID:8370520
- emc (extra macrochaetae): involved in, IGI with dpn, Sxl PMID:1525829
- tra2 (transformer 2): involved in, NAS PMID:11092827; NAS PMID:12486700; NAS PMID:3144434
- sc (scute): involved in, TAS PMID:11105896; TAS PMID:12142008; IGI with dpn PMID:1525829; IGI with dpn, Sxl PMID:1525829; 2 more
- fru (fruitless): involved in, IMP PMID:10934470; TAS PMID:11092827; TAS PMID:11715043; IMP PMID:8978612
- dsf (dissatisfaction): involved in, TAS PMID:11092827
- Mettl3 (Methyltransferase like 3): involved in, IGI with Sxl PMID:27919077; IGI with Sxl PMID:27919081; IMP PMID:27919081
- her (hermaphrodite): involved in, IMP PMID:8138157
- Flacc (Fl(2)d-associated complex component): involved in, IMP PMID:29535189; IMP PMID:29555755
- Ythdc1 (YTH domain containing 1): involved in, IGI with Sxl PMID:27919081
- Sxl (Sex lethal): involved in, TAS PMID:11105896; TAS PMID:12596226; TAS PMID:12683975; TAS PMID:15382141; 1 more
- ix (intersex): involved in, IMP PMID:12448853
- fl(2)d (female lethal d): involved in, IPI with Sxl PMID:12444081

Further genes annotated to more specific terms (33):
- CG10887 (uncharacterized protein)
- CG12674 (uncharacterized protein)
- CG14545 (uncharacterized protein)
- CG15930 (uncharacterized protein)
- CG17202 (uncharacterized protein)
- CG9899 (uncharacterized protein)
- chinmo (Chronologically inappropriate morphogenesis)
- da (daughterless)
- Doa (Darkener of apricot)
- dpn (deadpan)
- EcR (Ecdysone receptor)
- gro (groucho)
- Hakai (hakai)
- hop (hopscotch)
- Mettl14 (Methyltransferase like 14)
- mir-1011 (mir-1011 stem loop)
- mir-bft (bereft)
- NSD (Nuclear receptor binding SET domain protein)
- otu (ovarian tumor)
- ovo (ovo)
- Phf7 (PHD finger protein 7)
- qkr58E-2 (quaking related 58E-2)
- run (runt)
- snf (sans fille)
- Srrm1 (Serine-arginine repetitive matrix 1)
- ssx (sister-of-Sex-lethal)
- Stat92E (Signal-transducer and activator of transcription protein at 92E)
- stil (stand still)
- tai (taiman)
- tra (transformer)
- upd1 (unpaired 1)
- vir (virilizer)
- zld (zelda)
